Organism: Mus musculus
Source: miEAA, GO Annotations indirect mature

microRNAs (21):
mmu-miR-23a-3p, mmu-miR-466i-3p, mmu-miR-9-5p, mmu-miR-329-3p, mmu-miR-466f-3p, mmu-miR-425-5p, mmu-miR-320-3p, mmu-miR-467g, mmu-miR-466o-3p, mmu-miR-466d-3p, mmu-miR-27a-3p, mmu-miR-144-3p, mmu-miR-362-3p, mmu-miR-466e-3p, mmu-miR-297b-3p, mmu-miR-30e-5p, mmu-miR-467a-5p, mmu-miR-466a-3p, mmu-miR-669m-3p, mmu-miR-466n-3p, mmu-miR-466m-3p

microRNA set: positive regulation of reproductive process (GO:2000243)
